# nuclear inner membrane

Organism: Homo sapiens
Source: Harmonizome dataset COMPARTMENTS Text-mining Protein Localization Evidence Scores
Set type: cellular component
Association: protein-cellular component associations from automated text-mining of biomedical literature
Measurement: association by text-mining

The inner, i.e. lumen-facing, lipid bilayer of the nuclear envelope. (Gene Ontology, GO_0005637)

Genes (118):
EMD, LBR, LEMD3, LMNA, SUN1, LMNB1, BANF1, SYNE1, TM7SF2, LMNB2, NRM, AKAP8L, ERBIN, MAN1C1, NUP153, ANKLE1, ANKLE2, RNF13, KLRC3, DPY19L3, TPR, NUP35, GYPC, TOR1AIP1, UNC50,
LMO7, FBXW10, KPNA4, TRIM27, ATP1B4, PRR14, DHCR7, NDC1, SUN5, NUP155, ATL3, NUP107, TRMT1, CDK1, ARL6IP4, ZMPSTE24, PUS3, DPY19L2, RNF43, ALOX5AP, TMEM43, DPF2, VRK2, ADAT2, LEFTY1,
CASP6, SRPK2, SUGP1, SMAD2, PRKCA, NUP160, PYM1, PRKCD, NAT10, PFAS, COIL, NONO, DES, PPM1A, LEFTY2, NUP214, EBNA1BP2, LRRC7, ULBP1, SGCA, TMPO, EFTUD2, NUMA1, SGK3, KPNB1,
RCE1, UGT2B7, DTNB, RPS6KB2, FOXH1, YEATS4, PAX7, CBX5, NUP93, PIAS2, CAV2, AKAP8, CD38, ICMT, PCYT1A, TBX3, STT3A, UBE2G1, STAG3, HADHB, SRPK1, HBEGF, GSTA3, GSTA4, GSTA2,
GSTA1, PIAS3, MICB, MYF5, LRPPRC, HDAC3, DNAH8, SRSF1, HDLBP, TRIM24, SMAD3, ACKR1, DDB2, EGFR, HPD, GFAP, MRTFA, PIF1
